BL3822 (JMJD1C)
Homo sapiens, Harmonizome dataset NURSA Protein Complexes

Set type: protein complex
Association: protein-protein complex associations by identification of protein in complex recovered using IP-MS
Measurement: protein complex by immuno-precipitation followed by mass spectrometry

Genes (502):
AAK1, ABI3, ACLY, ACTA1, ACTB, ACTC1, ACTL6A, ACTN4, ADAMTS7, AEBP2, AFTPH, AIMP1, AKAP8, ALDOA, ALYREF, ANLN, ANP32B, ANP32E, ANXA1, ANXA2, ANXA4, ANXA7, AP2B1, AP3S1, ARCN1,
ARFGAP3, ARFGEF1, ARPC1B, ASCC3, ASF1A, ASH2L, ASNS, ASS1, B3GLCT, BACC1, BCCIP, BCL7C, BORCS5, BRIX1, CALR, CAPZA1, CARM1, CBR1, CBX3, CCAR1, CCAR2, CCNK, CCP110, CCT2, CCT3,
CCT4, CCT5, CCT6A, CCT7, CCT8, CDKL5, CDT1, CHD4, CKAP5, CLIC1, CLTA, CLTC, CLTCL1, COPA, COPB1, COPB2, COPG1, COPG2, COPZ1, CPSF7, CRBN, CSE1L, CSNK2A2, CSRP1, CUL4A,
DBT, DCD, DDB1, DDX17, DDX21, DDX39A, DDX3Y, DDX41, DDX46, DDX5, DDX52, DHX9, DIDO1, DKC1, DLAT, DLD, DLST, DMAP1, DNAH3, DNAJB1, DNM2, DNPEP, DNTTIP1, DSG1, DSP,
DUS3L, DYNC1H1, DYNC1LI1, DYRK1A, EBNA1BP2, EEF1A1, EEF1A2, EEF1B2P3, EEF1D, EEF1G, EFTUD2, EIF3A, EIF3CL, EIF3G, EIF3H, EIF3I, EIF3J, EIF3M, EIF4A1, EIF4A2, EIF4A3, EIF4H, EIF5B, ELOA, ELOC,
EMG1, ENO1, EPRS1, ERGIC1, EXOSC2, EXOSC4, EXOSC8, F5, FASN, FHL3, FIP1L1, FKBP15, FLJ22184, FLNA, FLNB, FUBP1, FUS, G6PD, GAPDH, GART, GATAD2B, GCN1, GDI2, GLI1, GOLGA1,
GPI, GPSM2, GRWD1, GTF2I, GTF3C1, GTF3C2, GTF3C5, GTSE1, H1-1, H1-10, H1-3, H2AC8, H2BC1, H2BC10, H4C16, HAT1, HCFC1, HDAC1, HEATR5B, HK3, HLTF, HNRNPA0, HNRNPA1, HNRNPA2B1, HNRNPA3,
HNRNPAB, HNRNPC, HNRNPD, HNRNPF, HNRNPH1, HNRNPH2, HNRNPH3, HNRNPK, HNRNPM, HNRNPR, HNRNPU, HNRNPUL2, HP1BP3, HRNR, HSP90AA1, HSP90AB1, HSP90B1, HSPA1B, HSPA1L, HSPA4, HSPA5, HSPA6, HSPA8, HSPB1, HSPBAP1,
HSPD1, HUWE1, HYOU1, IARS1, ILF2, INF2, IQGAP1, ISOC1, JMJD1C, JUNB, KCNIP3, KCTD3, KGD4, KHDRBS1, KPNA2, KPNB1, LANCL1, LARP7, LARS1, LAS1L, LDHA, LDHB, LMNA, LOC100130283, MAD1L1,
MAP4, MAPRE1, MARS1, MATR3, MCM4, MCM8, MDC1, MDH1, MDN1, MEMO1, MKI67, MMP9, MPG, MSANTD4, MSH2, MSH6, MTA1, MTA2, MYO9A, MZT2B, NAA50, NACA, NAT10, NCOR1, NDRG1,
NEDD1, NES, NHP2, NHSL1, NME1, NOLC1, NONO, NPM1, NR2C2, NUCLEOLIN, NUDT21, NUMA1, NUP153, NUP160, NUP50, OGDH, OLA1, OPA1, OR6T1, P4HB, PARP1, PBRM1, PCBP1, PCBP2, PCMT1,
PCNA, PDCD6IP, PDHA1, PDHB, PDHX, PDIA3, PDIA4, PDIA6, PDS5B, PEBP1, PELP1, PFAS, PFN1, PGAM1, PGK1, PHGDH, PKM, PLIN3, PLOD1, PLRG1, POLD2, POLDIP3, POLR1A, POLR1C, POLR1G,
POLR2H, POPDC3, PPA1, PPA2, PPIA, PPIB, PPM1H, PPP1CB, PRDX1, PRDX2, PRDX6, PRKDC, PRPF19, PRPF40A, PRPF8, PSIP1, PSMA5, PSMA8, PSMB3, PSMB5, PSMB6, PSMD14, PTBP1, PTPN12, PUF60,
PWP2, QKI, RAB1A, RAB38, RALBP1, RAN, RARS1, RAVER1, RBBP4, RBBP7, RBM25, RBM39, RBM4, RBM42, RBM45, RBMXL1, RCN1, REPS1, REPS2, RFC1, RFC2, RFC3, RFC4, RFC5, RGSL1,
RIF1, ROBO2, RPA2, RPL10, RPL10A, RPL12, RPL14, RPL17P39, RPL18, RPL21, RPL22, RPL23A, RPL27, RPL29, RPL3, RPL31, RPL5, RPL6, RPL7, RPL7A, RPL9, RPLP0, RPLP2, RPS16, RPS19,
RPS2, RPS27A, RPS28, RPS3, RPS4X, RPS4Y1, RPS8, RPSA, RUVBL1, RUVBL2, S100A9, SARNP, SART3, SCAF4, SCYL1, SDE2, SEC16A, SEC31A, SEPTIN2, SEPTIN7, SERBP1, SERPINB1, SERPINB6, SERPINH1, SET,
SETD1A, SF3B1, SF3B2, SF3B3, SF3B6, SFN, SFPQ, SIN3A, SLTM, SMARCA1, SMARCA4, SMARCA5, SMARCC2, SMARCD3, SMC1A, SMC3, SNRNP200, SNRNP40, SNRPA, SNRPB2, SNRPC, SNRPD2, SNRPD3, SNRPE, SNRPF,
SOD1, SPART, SPTAN1, SPTBN1, SRCAP, SRP14, SRP9, SRRT, SRSF5, SSRP1, STIP1, STK10, STMN1, STRAP, SUPT5H, SYMPK, SYNCRIP, SYNRG, TAF10, TAF4, TAGLN2, TAGLN3, TARDBP, TARS1, TBL1XR1,
TBL1Y, TBL3, TCOF1, TCP1, TERF2IP, TKT, TLR4, TMPO, TOP1, TOP2A, TOP2B, TP53BP1, TPI1, TPR, TRAF3IP3, TRAF4, TRIM28, TUBA1B, TUBA3E, TUBAL3, TUBB, TUBB3, TUBB4B, TUBB6, TUBG1,
TUBG2, TUBGCP2, TUBGCP3, TUFM, TXLNG, TXN, U2AF2, UBA1, UBTF, UHMK1, VIM, VIRMA, WDR5, WDR77, WTAP, XPO1, XRCC6, YEATS2, YWHAE, YWHAG, YWHAQ, YWHAZ, ZBTB21, ZFR, ZMYND8,
ZNF3, ZNF326
